microRNA set: hematopoietic stem cell homeostasis (GO:0061484)
Species: Mus musculus
Database: miEAA, GO Annotations indirect mature

microRNAs (65):
mmu-miR-466a-5p mmu-miR-19a-3p mmu-miR-541-5p mmu-miR-466i-3p mmu-miR-679-3p mmu-miR-200b-3p mmu-miR-148a-3p mmu-miR-466m-5p mmu-miR-149-5p mmu-miR-136-5p mmu-miR-1a-3p mmu-miR-142a-3p mmu-miR-17-5p mmu-miR-677-5p mmu-miR-206-3p mmu-miR-346-5p mmu-miR-466l-5p mmu-miR-15a-5p mmu-miR-329-3p mmu-miR-362-3p mmu-miR-466p-5p mmu-miR-1187 mmu-miR-362-5p mmu-miR-1198-5p mmu-miR-721
mmu-miR-340-5p mmu-miR-511-3p mmu-miR-669m-3p mmu-miR-466e-5p mmu-miR-421-3p mmu-miR-301a-3p mmu-miR-466n-5p mmu-miR-374b-5p mmu-miR-19b-3p mmu-miR-466h-5p mmu-miR-692 mmu-miR-467f mmu-miR-130b-3p mmu-miR-1960 mmu-miR-410-3p mmu-miR-669m-5p mmu-miR-466d-5p mmu-miR-466j mmu-miR-466f-3p mmu-miR-200c-3p mmu-miR-1931 mmu-miR-152-3p mmu-miR-344d-3p mmu-miR-29b-1-5p mmu-miR-132-3p
mmu-miR-30e-5p mmu-miR-122-5p mmu-miR-34b-5p mmu-miR-7b-5p mmu-miR-875-3p mmu-miR-466k mmu-miR-148b-3p mmu-miR-130a-3p mmu-miR-301b-3p mmu-miR-3113-5p mmu-miR-9-5p mmu-miR-466i-5p mmu-miR-344e-3p mmu-miR-369-3p mmu-miR-27a-3p
